Transcription factor: TAL2 (TAL bHLH transcription factor 2)
Species: Homo sapiens
Database: ChEA3 tissue library, osteoblast
Content: genes co-expressed with the factor in samples of this tissue

Co-expressed genes (300):
FZD9 NFATC2 KCNG1 RP11-1060J15.5 CCNJL CCNE1 POLR3D VAX2 XXBAC-BPGBPG34I8.1 MAGED4B YRDC CHST10 YKT6 SLC45A3 SLC27A4 PDCD11 RHOQP1 SLC52A2 SLC39A7 ZNF469 YIF1A E2F3 AC010967.1 RPSAP70 SRPRB
TIMM44 TMEM177 VN1R42P ATP5MF-PTCD1 SLC25A13 SRM CTB-162E12.1 ARF1 AC006987.4 DAPK3 ISG20L2 HPDL CORO1A SLC35C1 DDX21 PHF23 HYOU1 NPPB OGFOD1 FAM53A CDR2L MYBBP1A DPP3 MLLT11 SRP72P1
CTC-429P9.4 GALNT14 PYCR1 BNIP3P17 LRFN1 DNAJB11 AMIGO2 LRRC59 SLC25A15 PUM3 POLR3H H3P6 ZBED4 FHL3 ELOVL1 WDR88 HBEGF ULBP2 KIF21B UBASH3B PACSIN2 EPHB2 STC2 VARS1 CTD-2616J11.11
PREB B4GALNT1 TRIM16 TMCC2 CAMK2A JADE3 KCTD5 SP6 LRRC3 WDR4 PLEKHG4B PIGW IMP4 RUNX3 NCLN DKC1 MTCL3 SLC39A12 PMM2 SELENOS MINAR1 PRXL2B FXR2 ZFP64P1 ARMC6
DPH2 MSTO1 CDRT15 NIPA2 POLR1G DLL3 NME1-NME2 PPRC1 LRP8 ZNF408 TBL2 DUX4L46 ABCD2 RP11-395L14.17 RP11-756D7.1 ERCC2 SCAMP3 EFNA4 TDG ABCF2 GABRA5 SLC7A5P1 BCL11A PPP1R18 KRT18P42
MAGED4 ANXA6 FMNL3 RPL36P19 AIMP2 RP11-343C2.11 FAM27E3 RP11-490H24.5 OR2G3 EARS2 ADAM19 LINC02693 RNF133 ARHGEF19 ATAD3A DNAJC11 FAM222A PACC1 ERFE NT5DC2 SLC35A4 PRMT2IP ZNRF3 BHLHA15 AC110754.3
AC124944.4 AE000661.36 ATP5MC1P8 CCND2P1 CTD-2533K21.3 EI24P4 GPRC6A HLFP1 IFNA7 IGKV2D-14 IGLJ2 IGLVI-56 LL22NC03-30E12.10 MTCYBP12 MTND1P4 MTND6P33 OR2AH1P OR4Q3 OR51G2 P2RY10BP RP11-1217F2.18 RP11-2A1.1 RP11-326A19.2 RP11-432M8.14 RP11-432M8.3
RP11-502F1.2 RP11-565H13.3 RP11-6B19.3 RP11-814M22.2 RP4-799G3.2 SNRPCP18 ELOCP35 TRAV9-1 ZNF971P AC006133.7 FAM27E4 RP1-229K20.8 RP11-338I24.1 RP11-510D21.2 TOMM22P3 WDR95P PLEKHB2 POP1 AC006116.27 CPNE4 AC073072.6 HNRNPCP1 CRISP2 CTAGE13P ERVW-2
IGLC7 OR2M3 RP1-153P14.3 RP11-108B14.1 RP11-321E2.5 RP11-505K1.1 RP11-56P9.11 TRAV38-2DV8 VN1R64P ZNF519P1 SSR2 AGGF1P6 SHANK3 HGH1 WDR77 STRAP OR52M2P VN1R70P CAP1 RP11-73M18.2 WNT7B DOLPP1 RP11-925D8.3 CFAP184 LCE4A
DOK2 RP11-277P12.6 MAGED2 SLC38A12 RP11-187E13.3 YARS1 RP11-88E18.1 VASP GXYLT1P3 TPD52L2 KRT8P12 CTD-2119L1.1 TPM1 YIF1B SETP11 BCAR3 SND1 RPL21P50 ENOX1 NSUN2 GARIN3P1 OR10T2 ROBO2P1 RP11-738O11.9 TAAR9
CIMIP4 THAP12P4 TMEM248P1 PPP1R8 OR4D7P ARF4 NOL6 IMPDH1 HES3 TRIM64EP OSGIN1 BOP1 SLC16A13 DPPA2P3 OR4A15 MDH2 IPO4 AC005534.6 CFL1 CNDP2 AC138472.4 STARP1 TRAC MLPH SLX9P1
NMNAT1P1 RAB9BP1 HNRNPA3P8 GRB2 B3GALT6 RP11-1012A1.10 OR2B7P OR8D4 AC003958.6 ASS1P4 CYP4A27P OR2M4 OR4X1 RARRES2P11 KLHL25 BX842568.2 QSOX2 VN1R21P RP11-8H2.1 PLEKHO1 LAPTM4B ASIC1 RP11-490K7.4 RP13-228J13.5 CTB-23I7.1
